HP_CONGENITAL_MALFORMATION_OF_THE_RIGHT_HEART
Homo sapiens, MSigDB 2026.2.Hs, Human Phenotype Ontology

Congenital malformation of the right heart. Defect or defects of the morphogenesis of the right heart identifiable at birth. []

Exact source: HP:0011723

Members (104):
ATP6V1B2 BCOR BRWD1 CCDC39 CCDC40 CCNO CFAP221 CFAP298 CFAP300 CFAP53 CFAP74 CFC1 CHD7 CIROP CIROZ CLXN CTU2 DAW1 DNAAF1 DNAAF11 DNAAF19 DNAAF2 DNAAF3 DNAAF4 DNAAF5
DNAAF6 DNAH1 DNAH11 DNAH5 DNAH7 DNAH9 DNAI1 DNAI2 DNAJB13 DNAL1 DRC1 DRC2 DRC4 DVL3 EIF2AK3 FBXO22 FOXJ1 GAS2L2 GATA5 GATA6 GDF1 GNB2 HLA-B HLA-DRB1 HYAL2
HYDIN IPO8 LRRC56 MCIDAS MCTP2 MED16 MMP14 MMP2 NADSYN1 NEK10 NKX2-5 NKX2-6 NME5 NME8 NODAL NOTCH1 ODAD1 ODAD2 ODAD3 ODAD4 OFD1 OTUD5 P4HA2 PAH PEX19
PIGL PKD1L1 PLCH1 PLXND1 PTPN22 RAI1 RPGR RSPH1 RSPH3 RSPH4A RSPH9 SH3PXD2B SMAD2 SPAG1 SPEF2 STAG2 STK36 TBC1D24 TBX1 TBX2 TBX5 TMEM94 TRAF7 TTC12 UBE2A
UGGT1 WASHC5 ZIC3 ZMYND10
